chr12 50015722 50016232
Sus scrofa, miEAA, miRBase Cluster precursor

microRNAs (2):
ssc-mir-132, ssc-mir-212
